# lysophospholipase C activity

Organism: Macaca mulatta
Source: Gene Ontology annotations
Aspect: molecular function
Evidence codes: IEA electronic annotation

Hydrolysis of a lysoglycerophospholipid at the first phosphodiester bond between the phosphate and glycerol.

Genes annotated directly (1):
- GDPD2 (glycerophosphodiester phosphodiesterase domain containing 2): enables, IEA

Identifier: GO:0140324
Parent terms: is a C-type glycerophospholipase activity
